# Epithelial cell, Prostate

Organism: Mus musculus
Source: CellMarker 2.0
Tissue: Prostate
Condition: normal

Marker genes (1):
- Epcam (epithelial cell adhesion molecule): experiment (PMID 32355025)

Cell Ontology: CL:0000066
Papers: Regenerative potential of prostate luminal cells revealed by single-cell analysis. Science (New York, N.Y.) 2020 (PMID 32355025)
